filamentous growth
Candida albicans SC5314, Gene Ontology annotations

The process in which a multicellular organism, a unicellular organism or a group of unicellular organisms grow in a threadlike, filamentous shape.

Identifier: GO:0030447
Parent terms: is a growth
Child terms with annotated genes: signal transduction involved in filamentous growth (9); hyphal growth (103); filamentous growth of a unicellular organism (89); filamentous growth of a population of unicellular organisms (446)
Aspect: biological process
Evidence codes: IBA biological aspect of ancestor; IGI genetic interaction; IMP mutant phenotype; IPI physical interaction

Genes annotated directly (461):
- ZCF14: acts upstream of or within, IMP PMID:22073120
- TYE7: acts upstream of or within, IMP PMID:21414038
- RAS2: acts upstream of or within, IGI with CGD:CAL0000896 PMID:19788542; IMP PMID:12773383
- FGR42: acts upstream of or within, IMP PMID:12773383
- LIP5: acts upstream of or within, IMP PMID:12773383
- MTW1: acts upstream of or within, IMP PMID:34764269
- CAALFM_C111120CA: acts upstream of or within, IMP PMID:12773383
- HSX11: acts upstream of or within, IMP PMID:20019081
- CEK2: acts upstream of or within, IMP PMID:12773383
- MNT2: acts upstream of or within, IGI with CGD:CAL0000071 PMID:15519997
- CMP1: acts upstream of or within, IMP PMID:12753189
- SNF1: acts upstream of or within, IMP PMID:9393775
- NOC2: acts upstream of or within, IMP PMID:12773383
- RPB4: acts upstream of or within, IMP PMID:12773383
- CYR1: acts upstream of or within, IMP PMID:16856944; IMP PMID:16267276
- PHO85: acts upstream of or within, IMP PMID:22365851
- ISW2 (DNA translocase): acts upstream of or within, IMP PMID:20041210
- SEC2: acts upstream of or within, IMP PMID:20639857
- TPK1: acts upstream of or within, IMP PMID:21335533
- GUP1: acts upstream of or within, IMP PMID:20843317
- CLB2: acts upstream of or within, IMP PMID:15888543
- FGR29: acts upstream of or within, IMP PMID:12773383
- ECM33: acts upstream of or within, IMP PMID:15470113
- RSR1: acts upstream of or within, IMP PMID:12773383; IMP PMID:16002653
- YAK1: acts upstream of or within, IMP PMID:18321992
- CZF1: acts upstream of or within, IGI with CGD:CAL0001810 PMID:10564506; IMP PMID:10564506; IMP PMID:12773383
- GAP1: acts upstream of or within, IMP PMID:12773383
- ASG1: acts upstream of or within, IMP PMID:22073120
- CDC73: acts upstream of or within, IGI with CGD:CAL0005751 PMID:12773383
- AHR1: acts upstream of or within, IMP PMID:20041210; IMP PMID:22073120
- SOG2: acts upstream of or within, IMP PMID:18843050
- DAD4 (Dad4p): acts upstream of or within, IMP PMID:34764269
- RFX2: acts upstream of or within, IMP PMID:19252121
- HXK1: acts upstream of or within, IMP PMID:17139615
- ALT1: acts upstream of or within, IMP PMID:40759957
- CAALFM_C107220WA: acts upstream of or within, IMP PMID:12773383
- DIP2: acts upstream of or within, IMP PMID:12773383
- TRX1: acts upstream of or within, IMP PMID:20679492
- LMO1: acts upstream of or within, IMP PMID:20444104
- PDX1: acts upstream of or within, IMP PMID:17254815
- FGR10: acts upstream of or within, IMP PMID:12773383
- VPS41: acts upstream of or within, IMP PMID:12773383
- VPS21: acts upstream of or within, IMP PMID:19364843
- YVH1: acts upstream of or within, IMP PMID:16000712
- FAB1: acts upstream of or within, IMP PMID:12117957; IMP PMID:19040629
- CRZ1: acts upstream of or within, IMP PMID:16468987
- ALS1: acts upstream of or within, IMP PMID:11967069; IMP PMID:12058169
- STE13: acts upstream of or within, IMP PMID:12773383
- HST7: acts upstream of or within, IMP PMID:9596738; IMP PMID:8917572 | involved in, IBA
- SNF7: acts upstream of or within, IMP PMID:15590834; IMP PMID:20581294; IMP PMID:15371534
- RIM101: acts upstream of or within, IMP PMID:10601210; IMP PMID:10848590; IMP PMID:20041210; IMP PMID:10074081; 1 more
- DEF1: acts upstream of or within, IMP PMID:17645752; IMP PMID:21512583
- DYN1 (dynein heavy chain): acts upstream of or within, IMP PMID:15590831
- FGR2: acts upstream of or within, IMP PMID:12773383
- DOA1: acts upstream of or within, IMP PMID:17379712
- RPL16A: acts upstream of or within, IMP PMID:12773383
- SPT5: acts upstream of or within, IMP PMID:12773383
- FGR17 (Fgr17p): acts upstream of or within, IMP PMID:12773383
- HGT12: acts upstream of or within, IMP PMID:16084700
- PIR32: acts upstream of or within, IMP PMID:22391823
- ZCF29: acts upstream of or within, IMP PMID:22073120
- SEC3: acts upstream of or within, IMP PMID:17504812
- MP65 (putative family 17 glucosidase): acts upstream of or within, IMP PMID:17217426
- FGR12: acts upstream of or within, IMP PMID:12773383
- ECM4: acts upstream of or within, IMP PMID:12773383
- CDC53: acts upstream of or within, IMP PMID:19270112
- CAALFM_C403780CA: acts upstream of or within, IMP PMID:20141603
- DAD1 (Dad1p): acts upstream of or within, IMP PMID:34764269
- TEA1: acts upstream of or within, IMP PMID:22073120
- VPS16: acts upstream of or within, IMP PMID:19040629
- PHR1: acts upstream of or within, IMP PMID:10974097; IMP PMID:20375342
- DFG5 (putative mannan endo-1,6-alpha-mannosidase): acts upstream of or within, IMP PMID:12773383
- DCK2: acts upstream of or within, IMP PMID:12773383
- TSC2: acts upstream of or within, IMP PMID:19095072
- PGA59: acts upstream of or within, IMP PMID:19383685
- ERG3: acts upstream of or within, IMP PMID:16127034; IMP PMID:16436713
- ARL1: acts upstream of or within, IMP PMID:28192532
- SHA3: acts upstream of or within, IMP PMID:12773383
- ZCF18: acts upstream of or within, IMP PMID:22073120
- CCR4: acts upstream of or within, IMP PMID:12773383; IMP PMID:21299651
- CHT1: acts upstream of or within, IMP PMID:16214381
- APM1: acts upstream of or within, IMP PMID:12773383
- PGA26: acts upstream of or within, IMP PMID:21439008
- UEC1: acts upstream of or within, IMP PMID:19700637
- BNI1 (formin): acts upstream of or within, IMP PMID:15914538; IMP PMID:16215178
- CTN3: acts upstream of or within, IMP PMID:15219562
- GIN4: acts upstream of or within, IMP PMID:14769857
- DDR48: acts upstream of or within, IMP PMID:18509269
- CSR1: acts upstream of or within, IMP PMID:12773383
- PEP8: acts upstream of or within, IMP PMID:12773383
- RGT1: acts upstream of or within, IMP PMID:20041210; IMP PMID:17605131; IMP PMID:19249212
- MLT1: acts upstream of or within, IMP PMID:12773383
- NNF1: acts upstream of or within, IMP PMID:34764269
- RAP1: acts upstream of or within, IMP PMID:12706897
- STE23: acts upstream of or within, IMP PMID:12773383
- TCC1: acts upstream of or within, IMP PMID:16998076
- CAALFM_C302290WA: acts upstream of or within, IMP PMID:12773383
- ZCF27: acts upstream of or within, IMP PMID:22073120
- HOG1: acts upstream of or within, IMP PMID:15817773; IMP PMID:10322006
- YTA6: acts upstream of or within, IMP PMID:12773383
- MSB2 (Msb2p): acts upstream of or within, IMP PMID:19542310
- KEM1 (chromatin-binding exonuclease): acts upstream of or within, IMP PMID:15183877
- VPS52: acts upstream of or within, IMP PMID:20141603
- NCS2: acts upstream of or within, IMP PMID:37462076
- CSC25: acts upstream of or within, IMP PMID:12773383; IMP PMID:11004171
- HSK3: acts upstream of or within, IMP PMID:34764269
- NAG1: acts upstream of or within, IMP PMID:11298769
- HDA1: acts upstream of or within, IMP PMID:20730094
- RAD52: acts upstream of or within, IMP PMID:16468988; IMP PMID:20206282
- TSA1: acts upstream of or within, IMP PMID:18791036
- VPS11: acts upstream of or within, IMP PMID:16215175; IMP PMID:12796286
- HST3: acts upstream of or within, IMP PMID:20601951
- FGR18: acts upstream of or within, IMP PMID:12773383
- PES1: acts upstream of or within, IMP PMID:19075239
- CAALFM_C302760CA: acts upstream of or within, IMP PMID:19779551
- RHB1: acts upstream of or within, IMP PMID:19095072
- FGR23: acts upstream of or within, IMP PMID:12773383
- RAS1: acts upstream of or within, IMP PMID:19788542; IMP PMID:10515923; IMP PMID:11722734; IGI with CGD:CAL0003232 PMID:19788542
- TPS2: acts upstream of or within, IMP PMID:11988502
- FGR37: acts upstream of or within, IMP PMID:12773383
- HMS1: acts upstream of or within, IMP PMID:20041210; IMP PMID:22365851
- GDA1: acts upstream of or within, IMP PMID:12455990
- CAALFM_CR03260WA: acts upstream of or within, IMP PMID:20141603
- OSH3: acts upstream of or within, IMP PMID:17082746
- FKH2: acts upstream of or within, IMP PMID:12455696
- RAV2: acts upstream of or within, IMP PMID:12773383
- VPS22: acts upstream of or within, IMP PMID:20581294
- SHE3 (She3p): acts upstream of or within, IMP PMID:19779551
- KEX2: acts upstream of or within, IMP PMID:9360967
- VID27: acts upstream of or within, IMP PMID:12773383
- DFG16: acts upstream of or within, IMP PMID:15879523; IMP PMID:17367383
- TPS1: acts upstream of or within, IMP PMID:9683476
- CAS4: acts upstream of or within, IMP PMID:18843050
- MYO5: acts upstream of or within, IMP PMID:12455956; IMP PMID:15470256
- CBK1: acts upstream of or within, IMP PMID:18843050; IMP PMID:11889116; IMP PMID:12773383
- KEL1: acts upstream of or within, IMP PMID:12773383; IMP PMID:14500538
- NBN1: acts upstream of or within, IMP PMID:18685084
- BIG1: acts upstream of or within, IMP PMID:16552067
- PLD1 (phospholipase D): acts upstream of or within, IMP PMID:11283284; IMP PMID:12384374
- FGR28: acts upstream of or within, IMP PMID:12773383
- FGR22: acts upstream of or within, IGI with CGD:CAL0001556 PMID:16207920; IMP PMID:12773383
- VMA7: acts upstream of or within, IMP PMID:15870472
- FGR15: acts upstream of or within, IMP PMID:12773383
- UME6: acts upstream of or within, IMP PMID:19054126; IMP PMID:19116272; IMP PMID:22276126
- HGC1: acts upstream of or within, IMP PMID:15071502
- CLA4: acts upstream of or within, IMP PMID:9259554
- PAL1: acts upstream of or within, IMP PMID:37998902
- HSP90: acts upstream of or within, IMP PMID:19327993; IMP PMID:22090345; IMP PMID:22365851; IGI with CGD:CAL0000896 PMID:19327993
- FGR6-10: acts upstream of or within, IMP PMID:12773383
- CDC42: acts upstream of or within, IMP PMID:12366849; IMP PMID:12582118; IMP PMID:15755921
- TEC1 (transcription factor TEC1): acts upstream of or within, IMP PMID:20041210; IMP PMID:11533231; IMP PMID:12581351; IMP PMID:22276126; 1 more
- VPS20: acts upstream of or within, IMP PMID:20581294
- NRG1: acts upstream of or within, IMP PMID:12060662; IMP PMID:16087738; IMP PMID:20232156; IMP PMID:20041210; 1 more
- SPT3: acts upstream of or within, IMP PMID:12072450
- BRG1: acts upstream of or within, IMP PMID:12773383; IMP PMID:22276126
- RVS161 (amphiphysin-like protein): acts upstream of or within, IMP PMID:19596778
- MAL2 (oligo-1,6-glucosidase IMA1): acts upstream of or within, IMP PMID:12773383
- YPK1: acts upstream of or within, IMP PMID:37561787
- OLE1: acts upstream of or within, IMP PMID:15184585
- ARC40: acts upstream of or within, IMP PMID:12773383
- CAALFM_C305110WA: acts upstream of or within, IMP PMID:20141603
- PDE1: acts upstream of or within, IMP PMID:20558315
- NOP5: acts upstream of or within, IMP PMID:12773383
- EDC3: acts upstream of or within, IMP PMID:22056521
- IRO1: acts upstream of or within, IGI with CGD:CAL0006762 PMID:11223939
- AFT2: acts upstream of or within, IMP PMID:20595261
- RIM8: acts upstream of or within, IMP PMID:11810234; IMP PMID:10629054; IMP PMID:10601209
- SPC34 (Spc34p): acts upstream of or within, IMP PMID:34764269
- TOP2: acts upstream of or within, IMP PMID:22203422
- ROB1: acts upstream of or within, IMP PMID:20041210; IMP PMID:22073120
- RPL6: acts upstream of or within, IMP PMID:12773383
- FCR1: acts upstream of or within, IMP PMID:12773383
- RCA1: acts upstream of or within, IMP PMID:20041210; IMP PMID:22253597
- SMC5: acts upstream of or within, IMP PMID:12773383
- CAS5 (Cas5p): acts upstream of or within, IMP PMID:19666778
- CRK1: acts upstream of or within, IMP PMID:12114968
- SRB9: acts upstream of or within, IMP PMID:12773383; IGI with SGD:S000002318, SGD:S000001126, SGD:S000000287, SGD:S000000911 PMID:12019441
- GOA1: acts upstream of or within, IMP PMID:19717740
- CCN1: acts upstream of or within, IMP PMID:10330142
- PHO81: acts upstream of or within, IMP PMID:20965180
- TFG1: acts upstream of or within, IMP PMID:12773383
- AGE3: acts upstream of or within, IMP PMID:20700541
- PBS2 (mitogen-activated protein kinase kinase): acts upstream of or within, IMP PMID:15817773
- HIR3: acts upstream of or within, IMP PMID:20141603
- SSN6: acts upstream of or within, IMP PMID:20041210; IMP PMID:12581357
- NSL1: acts upstream of or within, IMP PMID:34764269
- RDI1: acts upstream of or within, IMP PMID:12773383
- BAS1: acts upstream of or within, IMP PMID:20041210
- BNA4: acts upstream of or within, IMP PMID:12773383
- IRS4 (Irs4p): acts upstream of or within, IMP PMID:16151204
- CHO1: acts upstream of or within, IMP PMID:12773383; IMP PMID:20132453
- CDC39: acts upstream of or within, IMP PMID:12773383; IMP PMID:20141603
- SLA2: acts upstream of or within, IMP PMID:11158313
- SET3: acts upstream of or within, IMP PMID:12773383
- SPA2: acts upstream of or within, IMP PMID:12940995
- RTT109: acts upstream of or within, IMP PMID:20080646
- CPH2: acts upstream of or within, IMP PMID:20041210
- VPS36: acts upstream of or within, IMP PMID:20581294
- SNT1: acts upstream of or within, IMP PMID:12773383; IMP PMID:20485517
- KAR3: acts upstream of or within, IMP PMID:18586948
- IPT1: acts upstream of or within, IMP PMID:16246085
- MCM1 (transcription factor): acts upstream of or within, IMP PMID:12581351
- HYM1: acts upstream of or within, IMP PMID:18843050
- NOT4: acts upstream of or within, IMP PMID:14702416
- MNN9: acts upstream of or within, IMP PMID:10601199
- FGR14: acts upstream of or within, IMP PMID:12773383
- FGR6-4: acts upstream of or within, IMP PMID:12773383
- PTC1: acts upstream of or within, IMP PMID:18708562
- VRP1: acts upstream of or within, IMP PMID:20656786
- FGR50: acts upstream of or within, IMP PMID:12773383
- SUR7 (Sur7p): acts upstream of or within, IMP PMID:20433738; IMP PMID:18799621
- GAL10: acts upstream of or within, IMP PMID:17178245
- VPS4: acts upstream of or within, IMP PMID:15590834
- MNN2: acts upstream of or within, IMP PMID:16467465; IMP PMID:12773383
- CHS7: acts upstream of or within, IMP PMID:16079341
- PKH2 (serine/threonine protein kinase): acts upstream of or within, IGI PMID:37561787
- AAF1: acts upstream of or within, IMP PMID:20041210
- WOR2: acts upstream of or within, IMP PMID:20041210
- DAD3: acts upstream of or within, IMP PMID:34764269
- EFG1: acts upstream of or within, IMP PMID:20041210; IMP PMID:9298905; IMP PMID:15218092
- GPI19: acts upstream of or within, IMP PMID:20576690
- RIM9: acts upstream of or within, IMP PMID:22381911; IMP PMID:19230847
- FGR46 (Fgr46p): acts upstream of or within, IMP PMID:12773383
- PGA1: acts upstream of or within, IMP PMID:20406396
- RAD51: acts upstream of or within, IMP PMID:20206282
- STP4: acts upstream of or within, IMP PMID:20041210
- RBR1: acts upstream of or within, IMP PMID:15189998
- PDE2: acts upstream of or within, IGI with CGD:CAL0000183073 PMID:14617167; IMP PMID:14617167; IMP PMID:14523128; IMP PMID:12773383
- NDH51: acts upstream of or within, IMP PMID:12081465
- CPH1: acts upstream of or within, IMP PMID:7992058; IMP PMID:9298905; IMP PMID:9596738
- ARG81: acts upstream of or within, IMP PMID:22073120
- FGR39: acts upstream of or within, IMP PMID:12773383
- CDS1: acts upstream of or within, IMP PMID:12773383
- CAALFM_C601220CA: acts upstream of or within, IMP PMID:20485517
- ADR1 (DNA-binding transcription factor): acts upstream of or within, IMP PMID:12773383
- CDC5: acts upstream of or within, IMP PMID:12773383
- PEP7: acts upstream of or within, IMP PMID:12773383; IMP PMID:17005990
- ECM29: acts upstream of or within, IMP PMID:12773383
- GZF3: acts upstream of or within, IMP PMID:20041210
- TUP1: acts upstream of or within, IMP PMID:20041210; IMP PMID:12773383
- ALO1: acts upstream of or within, IMP PMID:11349062
- PLC1: acts upstream of or within, IMP PMID:16207920
- MDS3: acts upstream of or within, IMP PMID:12524333; IMP PMID:20457806
- WAL1: acts upstream of or within, IMP PMID:15075276; IMP PMID:20656786
- GLN3: acts upstream of or within, IMP PMID:17369441
- HEX3: acts upstream of or within, IMP PMID:12773383
- KRE5: acts upstream of or within, IMP PMID:15590817
- ACE2: acts upstream of or within, IMP PMID:20041210; IMP PMID:16998073
- FGR24: acts upstream of or within, IMP PMID:12773383
- BMT8 (Bmt8p): acts upstream of or within, IMP PMID:20141603
- ASH1: acts upstream of or within, IMP PMID:12446785; IMP PMID:12436263
- GCN2: acts upstream of or within, IMP PMID:22406769
- BEM1: acts upstream of or within, IGI with SGD:S000004812, SGD:S000006177 PMID:12198555
- VPS1: acts upstream of or within, IMP PMID:18296085
- LPD1: acts upstream of or within, IMP PMID:20601046; IMP PMID:20571955
- HOS2 (histone deacetylase): acts upstream of or within, IMP PMID:20485517; IMP PMID:20730094
- DPB4: acts upstream of or within, IMP PMID:20041210
- MFG1: acts upstream of or within, IMP PMID:22984072
- CWH41 (Cwh41p): acts upstream of or within, IMP PMID:17933909
- FGR27: acts upstream of or within, IMP PMID:12773383
- CHT2: acts upstream of or within, IMP PMID:16214381; IMP PMID:19779551
- RAD53: acts upstream of or within, IMP PMID:17182857
- ECM25: acts upstream of or within, IMP PMID:18368314
- CAALFM_C110880WA: acts upstream of or within, IMP PMID:12773383
- SSU81: acts upstream of or within, IMP PMID:16287872
- ASK1: acts upstream of or within, IMP PMID:34764269
- FGR51: acts upstream of or within, IMP PMID:12773383
- DAD2: acts upstream of or within, IMP PMID:34764269
- FGR44: acts upstream of or within, IMP PMID:12773383
- SPC19: acts upstream of or within, IMP PMID:34764269
- FGR41: acts upstream of or within, IMP PMID:12773383
- DAM1: acts upstream of or within, IMP PMID:34764269
- CST20: acts upstream of or within, IMP PMID:9596738; IMP PMID:8917571; IMP PMID:8917572
- UBI4: acts upstream of or within, IMP PMID:12742065
- ECI1: acts upstream of or within, IMP PMID:12773383
- MRP2: acts upstream of or within, IMP PMID:12773383
- SIT4: acts upstream of or within, IMP PMID:14731272; IMP PMID:20457806
- CAALFM_C402420CA: acts upstream of or within, IMP PMID:20141603
- SKO1: acts upstream of or within, IMP PMID:20388546
- PKH3: acts upstream of or within, IGI PMID:37561787
- CCC1: acts upstream of or within, IMP PMID:19779551
- RAD6: acts upstream of or within, IMP PMID:10712706
- CYC1 (cytochrome c isoform 1): acts upstream of or within, IMP PMID:37980562
- ERG13: acts upstream of or within, IMP PMID:12773383
- RIM13: acts upstream of or within, IMP PMID:20375342; IMP PMID:14663094
- VAM3 (SNAP receptor): acts upstream of or within, IMP PMID:19040629
- SPT6: acts upstream of or within, IMP PMID:20060921; IMP PMID:12773383
- ADA2: acts upstream of or within, IMP PMID:19666778
- CTA9: acts upstream of or within, IMP PMID:19779551
- CSI2: acts upstream of or within, IMP PMID:12773383
- BRE1: acts upstream of or within, IMP PMID:12773383
- PMR1: acts upstream of or within, IMP PMID:15843378
- ZCF7: acts upstream of or within, IMP PMID:20041210; IMP PMID:22073120
- SNQ2: acts upstream of or within, IMP PMID:12773383
- YKT6: acts upstream of or within, IMP PMID:19040629
- CAT8: acts upstream of or within, IMP PMID:22073120
- POB3: acts upstream of or within, IMP PMID:12773383
- MSS11: acts upstream of or within, IMP PMID:19734367
- CUP9: acts upstream of or within, IMP PMID:20041210
- RNR1: acts upstream of or within, IMP PMID:12773383
- CWT1: acts upstream of or within, IMP PMID:19908200
- SFL2: acts upstream of or within, IMP PMID:20041210; IGI with SGD:S000005666 PMID:21205158
- ZRC1: acts upstream of or within, IMP PMID:19779551
- KIC1: acts upstream of or within, IMP PMID:18843050
- CCT8: acts upstream of or within, IMP PMID:9846730
- TEN1: acts upstream of or within, IMP PMID:20008938
- MTS1: acts upstream of or within, IMP PMID:20543849
- ZCF17: acts upstream of or within, IMP PMID:22073120
- CSH3: acts upstream of or within, IMP PMID:14756779
- CAALFM_C110710CA: acts upstream of or within, IMP PMID:12773383
- DUO1: acts upstream of or within, IMP PMID:34764269
- HMA1: acts upstream of or within, IMP PMID:38587411
- TPI1 (triose-phosphate isomerase): acts upstream of or within, IMP PMID:12773383
- ADE5,7: acts upstream of or within, IMP PMID:17600079
- CDC24: acts upstream of or within, IMP PMID:15755921; IMP PMID:12582118
- FLO8: acts upstream of or within, IMP PMID:16267276
- SHP1: acts upstream of or within, IMP PMID:22542681
- PMT1: acts upstream of or within, IMP PMID:9694829; IMP PMID:10809683
- MVB12: acts upstream of or within, IMP PMID:20581294
- FGR6-1: acts upstream of or within, IMP PMID:12773383
- CDC19: acts upstream of or within, IMP PMID:12773383
- MHP1: acts upstream of or within, IMP PMID:12773383
- SEF1: acts upstream of or within, IMP PMID:22073120
- HGT1: acts upstream of or within, IMP PMID:21844307
- NOT3: acts upstream of or within, IMP PMID:12773383
- MNT1: acts upstream of or within, IGI with CGD:CAL0000069 PMID:15519997
- YTM1: acts upstream of or within, IMP PMID:12773383
- CAT1: acts upstream of or within, IMP PMID:18791036; IMP PMID:18352908
- PTC8: acts upstream of or within, IMP PMID:19049858
- VPS23 (ubiquitin-binding ESCRT-I subunit protein): acts upstream of or within, IMP PMID:15371534
- RIM21: acts upstream of or within, IMP PMID:19230847
- IMH3: acts upstream of or within, IMP PMID:20571955
- UGA32: acts upstream of or within, IMP PMID:22073120
- PPR1: acts upstream of or within, IMP PMID:22073120
- CTA4: acts upstream of or within, IMP PMID:22073120
- KIP4: acts upstream of or within, IMP PMID:12773383
- STP2: acts upstream of or within, IMP PMID:22365851
- HAP5: acts upstream of or within, IMP PMID:22365851
- NRG2 (Nrg2p): acts upstream of or within, IMP PMID:12773383
- FGR43: acts upstream of or within, IMP PMID:12773383
- FGR32: acts upstream of or within, IMP PMID:12773383
- RGD1: acts upstream of or within, IMP PMID:20637818
- CAALFM_C114190CA: acts upstream of or within, IMP PMID:20141603
- PCL5: acts upstream of or within, IMP PMID:15701793
- STN1: acts upstream of or within, IMP PMID:20008938
- BNI4: acts upstream of or within, IMP PMID:12773383
- SCH9: acts upstream of or within, IMP PMID:14663094; IMP PMID:21335533; IMP PMID:20345900
- ARV1: acts upstream of or within, IMP PMID:40801327
- ERG5: acts upstream of or within, IMP PMID:12773383
- INP51: acts upstream of or within, IMP PMID:18957583
- HSL1: acts upstream of or within, IMP PMID:14769857; IMP PMID:15659158
- GPR1: acts upstream of or within, IMP PMID:15667329; IMP PMID:15714240; IMP PMID:15302825
- ERG1: acts upstream of or within, IMP PMID:16246085
- MOB2: acts upstream of or within, IMP PMID:18843050; IMP PMID:21593210
- PHO4: acts upstream of or within, IMP PMID:22253901
- RCK2: acts upstream of or within, IMP PMID:20402792
- POL32 (DNA polymerase delta subunit): acts upstream of or within, IMP PMID:36601868
- OCH1: acts upstream of or within, IMP PMID:16263704
- ARG83: acts upstream of or within, IMP PMID:20041210
- SKN7: acts upstream of or within, IMP PMID:15039366
- TPK2: acts upstream of or within, IMP PMID:10652099; IMP PMID:11886556; IMP PMID:12553943
- NOT5: acts upstream of or within, IMP PMID:12787355; IMP PMID:14500538
- ZCF3: acts upstream of or within, IMP PMID:20041210
- PLC2: acts upstream of or within, IGI with CGD:CAL0005644 PMID:16207920
- HGT4: acts upstream of or within, IMP PMID:19249212; IMP PMID:17030998
- CHA1: acts upstream of or within, IMP PMID:12773383
- TSC11: acts upstream of or within, IMP PMID:12773383
- SNF5: acts upstream of or within, IMP PMID:22359502
- TAC1: acts upstream of or within, IMP PMID:22073120
- RBF1 (Rbf1p): acts upstream of or within, IMP PMID:9043120
- ENP1: acts upstream of or within, IMP PMID:12773383
- SET1: acts upstream of or within, IMP PMID:16629671
- PMT6: acts upstream of or within, IMP PMID:15659169; IMP PMID:10809683
- BCY1: acts upstream of or within, IGI with CGD:CAL0006348 PMID:14871949; IMP PMID:14523129
- PIN4: acts upstream of or within, IMP PMID:12773383
- VPS28 (ESCRT-I subunit protein): acts upstream of or within, IMP PMID:20581294
- CAALFM_C503480CA: acts upstream of or within, IMP PMID:22438810
- HWP2: acts upstream of or within, IMP PMID:19616419
- DAC1 (Dac1p): acts upstream of or within, IMP PMID:11298769; IMP PMID:11705974
- CPP1: acts upstream of or within, IMP PMID:9398674
- BCR1: acts upstream of or within, IMP PMID:20041210; IMP PMID:19779551
- UBR1: acts upstream of or within, IMP PMID:12773383
- MEP2: acts upstream of or within, IGI with SGD:S000003353, SGD:S000005086, SGD:S000006342 PMID:15819622; IMP PMID:15819622
- YHB1: acts upstream of or within, IMP PMID:16030247
- SSY1: acts upstream of or within, IMP PMID:14871944
- NUP85: acts upstream of or within, IMP PMID:16087754
- SOD1: acts upstream of or within, IMP PMID:12427960
- SIN3: acts upstream of or within, IMP PMID:12773383
- POP2: acts upstream of or within, IMP PMID:21299651
- ASC1: acts upstream of or within, IMP PMID:20929924; IMP PMID:21221944
- MYO2: acts upstream of or within, IMP PMID:12583918
- NDT80: acts upstream of or within, IMP PMID:20041210; IMP PMID:20097739
- VAC8: acts upstream of or within, IMP PMID:19040629
- GRF10: acts upstream of or within, IMP PMID:22253901
- RTA4: acts upstream of or within, IMP PMID:12773383
- DCK1: acts upstream of or within, IGI with CGD:CAL0000480 PMID:18579689; IMP PMID:12773383
- SSK1: acts upstream of or within, IMP PMID:19542310; IMP PMID:10639412
- FGR6-3: acts upstream of or within, IMP PMID:12773383
- SUN41: acts upstream of or within, IMP PMID:17905924
- SWI1: acts upstream of or within, IMP PMID:16647065
- VPS34 (phosphatidylinositol 3-kinase): acts upstream of or within, IMP PMID:11065354; IMP PMID:15632428
- ROT2: acts upstream of or within, IMP PMID:17933909
- SUV3: acts upstream of or within, IMP PMID:20223293; IMP PMID:16087754
- FGR47: acts upstream of or within, IMP PMID:12773383
- RFG1: acts upstream of or within, IMP PMID:12773383
- KRP1: acts upstream of or within, IMP PMID:34764269
- FCY2: acts upstream of or within, IMP PMID:12773383
- IAH1: acts upstream of or within, IMP PMID:12773383
- FGR34 (Fgr34p): acts upstream of or within, IMP PMID:12773383
- MKC1: acts upstream of or within, IMP PMID:15800048
- CAALFM_C205640WA: acts upstream of or within, IMP PMID:20041210
- ESC4: acts upstream of or within, IMP PMID:12773383
- BMH1: acts upstream of or within, IMP PMID:11754483; IMP PMID:15549319
- END3: acts upstream of or within, IMP PMID:35234488
- CHK1: acts upstream of or within, IMP PMID:10572127
- GPI7: acts upstream of or within, IMP PMID:11994163
- FGR3: acts upstream of or within, IMP PMID:12773383
- BUD20: acts upstream of or within, IMP PMID:12773383
- SGS1: acts upstream of or within, IMP PMID:21511048
- RBD1 (Rbd1p): acts upstream of or within, IMP PMID:15701792
- SNF4: acts upstream of or within, IMP PMID:12773383
- ESS1: acts upstream of or within, IMP PMID:11805043
- RPO21: acts upstream of or within, IMP PMID:12773383
- CDC4: acts upstream of or within, IMP PMID:15814839
- SFL1: acts upstream of or within, IGI with SGD:S000005666 PMID:17715361; IMP PMID:20041210; IMP PMID:17766464
- ENO1 (phosphopyruvate hydratase): acts upstream of or within, IMP PMID:16453178
- PMT4: acts upstream of or within, IMP PMID:15659169
- DSE1: acts upstream of or within, IMP PMID:21760783
- SSB1: acts upstream of or within, IMP PMID:20571955
- MNS1: acts upstream of or within, IMP PMID:17933909; IMP PMID:19154328
- CAALFM_C205560WA: acts upstream of or within, IMP PMID:20141603
- GPA2: acts upstream of or within, IMP PMID:15302825; IMP PMID:12477787; IMP PMID:15673611; IMP PMID:20558315
- GCN4: acts upstream of or within, IMP PMID:15701793; IMP PMID:22406769
- APL1: acts upstream of or within, IMP PMID:20141603
- PSD1 (phosphatidylserine decarboxylase 1): acts upstream of or within, IMP PMID:20132453
- CAALFM_C300570CA (phosphatase): acts upstream of or within, IMP PMID:19779551
- FGR38: acts upstream of or within, IMP PMID:12773383
- NIK1 (Nik1p): acts upstream of or within, IMP PMID:10572127; IMP PMID:9618540
- RIM20: acts upstream of or within, IMP PMID:10074081; IMP PMID:10629054; IMP PMID:20375342; IMP PMID:15590834
- LIG4: acts upstream of or within, IMP PMID:11119499
- STD1 (Std1p): acts upstream of or within, IMP PMID:19249212
- CEK1: acts upstream of or within, IMP PMID:9596738; IMP PMID:9398674
- YPT72: acts upstream of or within, IMP PMID:19364843
- ZCF11: acts upstream of or within, IMP PMID:12773383
- FGR13: acts upstream of or within, IMP PMID:12773383
- VAC7: acts upstream of or within, IMP PMID:19040629
- SRV2: acts upstream of or within, IGI with CGD:CAL0006104 PMID:14617167; IMP PMID:19943905; IMP PMID:11325951
- PHHB: acts upstream of or within, IMP PMID:12773383
- DRG1 (GTP-binding protein): acts upstream of or within, IGI with CGD:CAL0000906 PMID:17159222; IMP PMID:17159222; IPI with CGD:CAL0000906 PMID:17159222
- CLB4: acts upstream of or within, IMP PMID:15888543
- URA3 (orotidine-5'-phosphate decarboxylase): acts upstream of or within, IMP PMID:15817775
- CAALFM_C703480WA: acts upstream of or within, IMP PMID:19779551
- CTM1: acts upstream of or within, IMP PMID:37980562
- FGR16: acts upstream of or within, IMP PMID:12773383
- CLN3: acts upstream of or within, IMP PMID:15643065
- SSU1: acts upstream of or within, IMP PMID:12773383
- PGA13: acts upstream of or within, IMP PMID:22343036
- SNF2: acts upstream of or within, IMP PMID:16647065
- ARP2: acts upstream of or within, IMP PMID:20141603
- ARF2: acts upstream of or within, IMP PMID:28192532
- INT1: acts upstream of or within, IMP PMID:9478896

Further genes annotated to more specific terms (220):
ABG1, ACT1, ADH1, AIP5, ALS2, ALS3, ALS4, ALS5, ALS6, ALS7, ALS9, APM4, ATG1, BCK1, BEM3, BRR2, BUB2, BUD2, BUD31, BUD32, BUD6, CAALFM_C103750WA, CAALFM_C103870CA, CAALFM_C105980WA, CAALFM_C111930WA,
CAALFM_C205770WA, CAALFM_C207290WA, CAALFM_C303670WA, CAALFM_C306700CA, CAALFM_C307670WA, CAALFM_C500800CA, CAALFM_C505510CA, CAALFM_C602980CA, CAALFM_CR06040WA, CAALFM_CR06920WA, CAALFM_CR07570WA, CAALFM_CR08430WA, CCH1, CDC10, CDC11, CDC14, CDC28, CEF1, CFL1, CFL11, CHS3, CKA2, CKB1, CKB2, CMD1,
CNB1, CUP5, CWC25, CYC3, DAL81, DBF2, DFI1, DHH1, ECM22, ECM7, EFH1, EIS1, ENT2, ERG24, ERI1, ESA1, EXM2, FET34, FRK1, GCN5, GCR3, GDT1, GFA1, GIR2, GLE1,
GPI14, GRR1, GYP1, HAC1, HAL9, HIR1, HIR2, HMO1, HPC2, HSH49, HSP21, HUB1, IFU5, INP52, IRE1, KER1, KRE9, LAC1, LAG1, LSM4, LSM5, LSM6, LSM7, LYS14, MAC1,
MCU1, MDM10, MDM12, MDM34, MEC1, MED20, MID1, MIR1, MMM1, MSL5, MSS2, MSS4, MUD2, NAM8, NAP1, NBP2, NPL3, OCT1, PCL1, PFY1, PHO112, PHO84, PIKA, PIKALPHA, PMP3,
PMT2, PPG1, PRK1, PRP11, PRP18, PRP19, PRP24, PRP4, PRP40, PRP42, PRP45, PRP8, PRR2, PSD2, PUT1, PUT2, PUT3, RAC1, RAD9, RAX2, RFA3, RGA2, RHO3, RIM11, RIM111,
RIX7, RTK1, RVS167, SAC1, SAC6, SAK1, SAP155, SAP190, SDH8, SEC15, SEC9, SEG1, SEP7, SGT1, SLA1, SLN1, SLR1, SMB1, SMD1, SMD2, SMD3, SME1, SMF11, SMT3, SMX2,
SMX4, SNF6, SNP1, SNP3, SNU114, SNU13, SNU66, SOH1, SOK1, SPT4, SRG1, SRR1, SSK2, SSO2, STB5, STP1, STT4, SWE1, SYF1, SYF2, TAF14, TCA17, TOP1, TRA1, TSA1B,
UBP8, USO5, UTR2, VAM6, VPS51, VRG4, WOR1, YCK2, YHC1, YVC1, ZCF10, ZCF13, ZCF16, ZCF2, ZCF26, ZCF30, ZCF39, ZCF5, ZCF8, ZFU2
